Gene set: bag4
Organism: Homo sapiens
Source: Harmonizome dataset GeneRIF Biological Term Annotations
Set type: biological term
Association: gene-biological term associations from literature-supported statements describing functions of genes
Measurement: association by literature curation
BCL2-associated athanogene 4. The protein encoded by this gene is a member of the BAG1-related protein family. BAG1 is an anti-apoptotic protein that functions through interactions with a variety of cell apoptosis and growth related proteins including BCL-2, Raf-protein kinase, steroid hormone receptors, growth factor receptors and members of the heat shock protein 70 kDa family. This protein contains a BAG domain near the C-terminus, which could bind and inhibit the chaperone activity of Hsc70/Hsp70. This protein was found to be associated with the death domain of tumor necrosis factor receptor type 1 (TNF-R1) and death receptor-3 (DR3), and thereby negatively regulates downstream cell death signaling. The regulatory role of this protein in cell death was demonstrated in epithelial cells which undergo apoptosis while integrin mediated matrix contacts are lost. Alternatively spliced transcript variants encoding distinct isoforms have been identified. [provided by RefSeq, Mar 2011] (NCBI Entrez Gene Database, 9530)

Genes (3):
BAG4, FGFR1, APOBEC1
